tRNA 5'-end processing
Bos taurus, Gene Ontology annotations

The process in which the 5' end of a pre-tRNA molecule is converted to that of a mature tRNA.

Identifier: GO:0099116
Synonyms: tRNA 5' processing
Parent terms: is a RNA 5'-end processing; is a tRNA processing
Child terms with annotated genes: tRNA 5'-leader removal (12); mitochondrial tRNA 5'-end processing (2)
Aspect: biological process
Evidence codes: IBA biological aspect of ancestor; IEA electronic annotation

Genes annotated directly (1):
- THG1L (tRNA-histidine guanylyltransferase 1 like): involved in, IEA; IBA

Further genes annotated to more specific terms (14):
- A0ABI0P2G1
- HSD17B10 (hydroxysteroid 17-beta dehydrogenase 10)
- POP1 (POP1 homolog, ribonuclease P/MRP subunit)
- POP4 (POP4 homolog, ribonuclease P/MRP subunit)
- POP5 (POP5 homolog, ribonuclease P/MRP subunit)
- POP7 (POP7 homolog, ribonuclease P/MRP subunit)
- RPP14 (ribonuclease P/MRP subunit p14)
- RPP21 (ribonuclease P/MRP subunit p21)
- RPP25 (ribonuclease P and MRP subunit p25)
- RPP25L (ribonuclease P/MRP subunit p25 like)
- RPP30 (ribonuclease P/MRP subunit p30)
- RPP38 (ribonuclease P/MRP subunit p38)
- RPP40 (ribonuclease P/MRP subunit p40)
- TRMT10C (tRNA methyltransferase 10C, mitochondrial RNase P subunit)
